# regulation of skeletal muscle cell proliferation

Organism: Homo sapiens
Source: Harmonizome dataset GO Biological Process Annotations 2015
Set type: biological process

Any process that modulates the frequency, rate or extent of skeletal muscle cell proliferation. (Gene Ontology, GO_0014857)

Genes (9):
FGF2, CFLAR, SIX5, MYOG, PAXBP1, SHH, ANGPT1, MSTN, SIX1

Link: http://amigo.geneontology.org/amigo/term/GO:0014857
